Organism: Rattus norvegicus
Source: PANTHER Pathway, Enrichment Map gene sets
Note: members projected from human orthologs

Genes (20):
Ak4, Rrm2b, Nme6, Nme3, Adss2, Nme2, Adsl, Nme7, Dscaml1, Ak3, Ppat, Nme4, Ak2, Gmps, Nme1, Impdh2, Rrm2, Guk1, Atic, Gart

Pathway: De novo purine biosynthesis
Identifier: P02738
